# site of DNA damage

Organism: Homo sapiens
Source: miEAA, miRPathDB GO Cellular component mature

microRNAs (11):
- hsa-miR-100-5p
- hsa-miR-133a-5p
- hsa-miR-18a-5p
- hsa-miR-192-5p
- hsa-miR-215-5p
- hsa-miR-28-3p
- hsa-miR-30a-5p
- hsa-miR-4261
- hsa-miR-4653-3p
- hsa-miR-484
- hsa-miR-92a-1-5p
